Organism: Homo sapiens
Source: Rat Genome Database disease ontology annotations
Evidence codes: EXP inferred from experiment; IAGP association of genotype and phenotype; ISO sequence orthology

Genes annotated directly (2):
- ABCG5 (ATP binding cassette subfamily G member 5): IAGP from ClinVar PMID:32581362
- TBXA2R (thromboxane A2 receptor): EXP from CTD; IAGP from ClinVar; IAGP from ClinVar PMID:25741868; 3 more | susceptibility, IAGP from OMIM

Disease: Platelet-Type Bleeding Disorder 13
Identifier: DOID:9005302
Synonyms: BDPLT13; Bleeding Disorder due to Defective Thromboxane A2 Receptor; IMPAIRED THROMBOXANE A2 AGONIST-INDUCED PLATELET AGGREGATION; TBXA2R-RELATED CONDITION
Parent terms: is a blood platelet disease; is a Hemorrhage
